regulation of programmed necrotic cell death
Homo sapiens, Harmonizome dataset GO Biological Process Annotations 2025

Link: http://amigo.geneontology.org/amigo/term/GO:0062098
Set type: biological process
Association: gene-biological process associations from curated gene annotations
Measurement: association by literature curation

Genes (12):
- CFLAR (CASP8 and FADD like apoptosis regulator)
- RIPK1 (receptor interacting serine/threonine kinase 1)
- PELI1 (pellino E3 ubiquitin protein ligase 1)
- BIRC3 (baculoviral IAP repeat containing 3)
- CYLD (CYLD lysine 63 deubiquitinase)
- SPATA2 (spermatogenesis associated 2)
- NUPR1 (nuclear protein 1, transcriptional regulator)
- OGT (O-linked N-acetylglucosamine (GlcNAc) transferase)
- ASAH1 (N-acylsphingosine amidohydrolase 1)
- ITCH (itchy E3 ubiquitin protein ligase)
- PRKN (parkin RBR E3 ubiquitin protein ligase)
- BIRC2 (baculoviral IAP repeat containing 2)
